Organism: Xenopus tropicalis
Source: Gene Ontology annotations
Aspect: molecular function
Evidence codes: IBA biological aspect of ancestor

Genes annotated directly (3):
- slc35d2 (solute carrier family 35 (UDP-GlcNAc/UDP-glucose transporter), member D2): enables, IBA
- slc35b4: enables, IBA
- slc35d1 (solute carrier family 35 member D1): enables, IBA

GO term: UDP-N-acetylglucosamine transmembrane transporter activity
Enables the transfer of a UDP-N-acetylglucosamine from one side of a membrane to the other. N-acetylglucosamine is a substance composed of N-acetylglucosamine, a common structural unit of oligosaccharides, in glycosidic linkage with uridine diphosphate.
Identifier: GO:0005462
Parent terms: is a pyrimidine nucleotide-sugar transmembrane transporter activity
